Organism: Homo sapiens
Source: Harmonizome dataset GO Biological Process Annotations 2023
Set type: biological process
Association: gene-biological process associations from curated gene annotations
Measurement: association by literature curation

Genes (8):
- SHPK (sedoheptulokinase)
- GK5 (glycerol kinase 5)
- COQ2 (coenzyme Q2, polyprenyltransferase)
- GCK (glucokinase)
- GK3 (glycerol kinase 3)
- ANGPTL3 (angiopoietin like 3)
- COQ3 (coenzyme Q3, methyltransferase)
- GALK2 (galactokinase 2)

Set: alditol metabolic process
The chemical reactions and pathways involving alditols, any polyhydric alcohol derived from the acyclic form of a monosaccharide by reduction of its aldehyde or keto group to an alcoholic group. (Gene Ontology, GO_0019400)
Link: http://amigo.geneontology.org/amigo/term/GO_0019400
